# Hair cell, Inner Ear

Organism: Mus musculus
Source: CellMarker 2.0
Tissue: Inner Ear
Condition: normal

Marker genes (9):
- Myo6 (myosin VI): experiment (PMID 34758021)
- Efemp1 (epidermal growth factor-containing fibulin-like extracellular matrix protein 1): experiment (PMID 34758021)
- Otof (otoferlin): experiment (PMID 31204303)
- Pvalb (parvalbumin): experiment (PMID 31204303, 34758021)
- Myo7a (myosin VIIA): experiment (PMID 31204303)
- Fgf8 (fibroblast growth factor 8): experiment (PMID 34758021)
- Calb2 (calbindin 2): experiment (PMID 31204303)
- Tmc1 (transmembrane channel-like gene family 1): experiment (PMID 31204303)
- Kcna10 (potassium voltage-gated channel, shaker-related subfamily, member 10): experiment (PMID 31204303, 34758021)

Cell Ontology: CL:0000855
Papers: Defective Tmprss7-Associated Hair Cell Degeneration in Inner Ear Organoids. Stem cell reports 2019 (PMID 31204303) | Lineage-tracing and translatomic analysis of damage-inducible mitotic cochlear progenitors identifies candidate genes regulating regeneration. PLoS biology 2021 (PMID 34758021)
